# neurodegeneration with brain iron accumulation 3

Organism: Homo sapiens
Source: DISEASES (Jensen lab), knowledge channel; confidence from 1 to 5

A neurodegeneration with brain iron accumulation that has material basis in autosomal dominant inheritance of mutation in the FTL gene on chromosome 19q13.33.

Genes annotated directly (1):
- FTL (ferritin light chain): confidence 5, MedlinePlus

Identifier: DOID:0110737
Synonyms: adult basal ganglia disease; basal ganglia disease, adult-onset; ferritin-related neurodegeneration; hereditary ferritinopathy; NBIA3; neuroferritinopathy
Parent terms: is a autosomal dominant disease; is a neurodegeneration with brain iron accumulation
